Gene list: MP:0009232 abnormal sperm nucleus morphology
Species: Mus musculus
Database: Enrichr library MGI Mammalian Phenotype 2017
Set type: genes associated with a phenotype

Genes (13):
- Fhl5 (four and a half LIM domains 5)
- Parp11 (poly (ADP-ribose) polymerase family, member 11)
- Gpx5 (glutathione peroxidase 5)
- Pick1 (protein interacting with C kinase 1)
- Fshr (follicle stimulating hormone receptor)
- Ccdc42 (coiled-coil domain containing 42)
- Gopc (golgi associated PDZ and coiled-coil motif containing)
- Nectin2 (nectin cell adhesion molecule 2)
- Csnk2a2 (casein kinase 2, alpha prime polypeptide)
- Aurkc (aurora kinase C)
- Tnp2 (transition protein 2)
- Tnp1 (transition protein 1)
- Gmcl1 (germ cell-less, spermatogenesis associated 1)
